# negative regulation of the force of heart contraction by chemical signal

Organism: Mus musculus
Source: Gene Ontology annotations
Aspect: biological process
Evidence codes: IEA electronic annotation; ISO sequence orthology

Any process which decreases the force of heart muscle contraction mediated by chemical signaling, hormonal, autocrine or paracrine.

Genes annotated directly (1):
- Grk2 (G protein-coupled receptor kinase 2): involved in, IEA; ISO

Identifier: GO:0003108
Parent terms: is a regulation of the force of heart contraction by chemical signal; is a negative regulation of heart contraction
